Organism: Mus musculus
Source: miEAA, TransmiR Transcription factors precursor

microRNAs (24):
mmu-mir-9769, mmu-mir-7076, mmu-mir-8101, mmu-mir-1191b, mmu-mir-670, mmu-mir-6899, mmu-mir-3473a, mmu-mir-8119, mmu-mir-1966, mmu-mir-124b, mmu-mir-7231, mmu-mir-8114, mmu-mir-499, mmu-mir-1231, mmu-mir-133b, mmu-mir-3100, mmu-mir-6236, mmu-mir-1941, mmu-mir-6946, mmu-mir-6953, mmu-mir-129-2, mmu-mir-1970c, mmu-mir-206, mmu-mir-7681

microRNA set: Mef2d
